Structure: mechanosensory neuron of leg chordotonal organ
Species: Drosophila melanogaster
Database: Alliance of Genome Resources curated wild-type expression
Description: Mechanosensory neuron that innervates a scolopidium of a chordotonal organ in the leg. These neurons have axon terminals in a stratum of the leg neuropil that partially overlaps the terminals of campaniform sensillum neurons and is relatively dorsal compared to the terminals of other somatosensory neurons (Tsubouchi et al., 2017).
Identifier: FBbt:00048274
Synonyms: Lco1N; leg chordotonal neuron; leg chordotonal organ primary neuron
Parent terms: is a thoracic neuron; is a adult chordotonal neuron
Child terms with annotated genes: mechanosensory neuron of femoral chordotonal organ (6)

Genes expressed here (3):
- unc-4 (unc-4): (adult stage, in situ reporter) PMID:32216875
- ChAT (Choline acetyltransferase): (adult stage, in situ reporter) PMID:32216875
- rempA (reduced mechanoreceptor potential A): (adult stage, in situ reporter) PMID:15137945

Further genes annotated to more specific terms (6):
Calx, iav, Ir25a, nocte, nompC, Trpgamma
